Organism: Gallus gallus
Source: Gene Ontology annotations
Aspect: biological process
Evidence codes: IEA electronic annotation

Genes annotated directly (1):
- ATP2B4 (ATPase plasma membrane Ca2+ transporting 4): involved in, IEA

GO term: negative regulation of adenylate cyclase-activating adrenergic receptor signaling pathway
Any process that stops, prevents, or reduces the frequency, rate or extent of an adenylate cyclase-activating adrenergic receptor protein signaling pathway activity. An adrenergic receptor signaling pathway is the series of molecular signals generated as a consequence of an adrenergic receptor binding to one of its physiological ligands.
Identifier: GO:0071878
Synonyms: negative regulation of adrenergic receptor signaling pathway; negative regulation of adrenergic receptor signalling pathway
Parent terms: is a negative regulation of adenylate cyclase-activating G protein-coupled receptor signaling pathway
Regulates: negatively regulates adenylate cyclase-activating adrenergic receptor signaling pathway
